microRNA set: NBPF1
Species: Homo sapiens
Database: miEAA, NPInter mature

microRNAs (40):
hsa-miR-1251-5p hsa-miR-135b-5p hsa-miR-149-3p hsa-miR-152-3p hsa-miR-155-3p hsa-miR-15b-5p hsa-miR-16-1-3p hsa-miR-186-3p hsa-miR-195-3p hsa-miR-205-5p hsa-miR-214-5p hsa-miR-216a-3p hsa-miR-22-3p hsa-miR-27b-3p hsa-miR-28-3p hsa-miR-3064-3p hsa-miR-3139 hsa-miR-3184-3p hsa-miR-320b hsa-miR-320c hsa-miR-320d hsa-miR-330-3p hsa-miR-331-3p hsa-miR-335-3p hsa-miR-339-5p
hsa-miR-361-3p hsa-miR-3681-3p hsa-miR-370-3p hsa-miR-374a-3p hsa-miR-374b-3p hsa-miR-377-3p hsa-miR-424-5p hsa-miR-485-3p hsa-miR-488-3p hsa-miR-497-3p hsa-miR-503-3p hsa-miR-520f-3p hsa-miR-6504-3p hsa-miR-6884-5p hsa-miR-708-3p
